Organism: Mus musculus
Source: miEAA, NPInter precursor

microRNAs (1):
mmu-mir-29a

microRNA set: NONMMUG043962
